Organism: Mus musculus
Source: Gene Ontology annotations
Aspect: biological process
Evidence codes: IBA biological aspect of ancestor; IEA electronic annotation; ISO sequence orthology

Genes annotated directly (5):
- Adss2 (adenylosuccinate synthase 2): involved in, ISO; IEA
- Ass1 (argininosuccinate synthetase 1): involved in, IEA; ISO
- Ddo (D-aspartate oxidase): involved in, ISO
- Got1 (glutamic-oxaloacetic transaminase 1, soluble): involved in, IEA; ISO
- Got2 (glutamatic-oxaloacetic transaminase 2, mitochondrial): involved in, IBA; IEA; ISO

GO term: L-aspartate catabolic process
The chemical reactions and pathways resulting in the breakdown of L-aspartate.
Identifier: GO:0006533
Synonyms: aspartate breakdown; aspartate catabolism; aspartate degradation
Parent terms: is a aspartate metabolic process; is a amino acid catabolic process; is a dicarboxylic acid catabolic process; is a proteinogenic amino acid catabolic process
